Organism: Homo sapiens
Source: Harmonizome dataset GWASdb SNP-Disease Associations
Set type: disease
Association: gene-disease associations by manual GWAS curation
Measurement: genetic association by data aggregation from genome-wide association and other genetic association studies

Genes (65):
- CDKN2B-AS1 (CDKN2B and CDKN2A antisense cis and trans regulatory RNA 1)
- WNT4 (Wnt family member 4)
- GREB1 (growth regulating estrogen receptor binding 1)
- FGD6 (FYVE, RhoGEF and PH domain containing 6)
- VEZT (vezatin, adherens junctions transmembrane protein)
- IL33 (interleukin 33)
- PDE1C (phosphodiesterase 1C)
- ATRNL1 (attractin like 1)
- CEP112 (centrosomal protein 112)
- OR9Q1 (olfactory receptor family 9 subfamily Q member 1)
- CALD1 (caldesmon 1)
- FHOD3 (formin homology 2 domain containing 3)
- MKKS (MKKS centrosomal shuttling protein)
- KSR2 (kinase suppressor of ras 2)
- SYNE1 (spectrin repeat containing nuclear envelope protein 1)
- ESR1 (estrogen receptor 1)
- FLJ40288 (Putative uncharacterized protein FLJ40288)
- CCDC33 (coiled-coil domain containing 33)
- FN1 (fibronectin 1)
- PRIM2 (DNA primase subunit 2)
- DNMBP (dynamin binding protein)
- TM7SF3 (transmembrane 7 superfamily member 3)
- KBTBD12 (kelch repeat and BTB domain containing 12)
- BCAP29 (B cell receptor associated protein 29)
- PGR (progesterone receptor)
- DNM3 (dynamin 3)
- ANGPT1 (angiopoietin 1)
- SPOCK3 (SPARC (osteonectin), cwcv and kazal like domains proteoglycan 3)
- SNTA1 (syntrophin alpha 1)
- FHIT (fragile histidine triad diadenosine triphosphatase)
- ALG8 (ALG8 alpha-1,3-glucosyltransferase)
- RPE65 (retinoid isomerohydrolase RPE65)
- KCNN3 (potassium calcium-activated channel subfamily N member 3)
- ILRUN (inflammation and lipid regulator with UBA-like and NBR1-like domains)
- CDH12 (cadherin 12)
- FXYD3 (FXYD domain containing ion transport regulator 3)
- IRAG1 (inositol 1,4,5-triphosphate receptor associated 1)
- FGG (fibrinogen gamma chain)
- PGLYRP3 (peptidoglycan recognition protein 3)
- SELENOW (selenoprotein W)
- TFAP2D (transcription factor AP-2 delta)
- COL4A2 (collagen type IV alpha 2 chain)
- MDGA2 (MAM domain containing glycosylphosphatidylinositol anchor 2)
- GADL1 (GAD like acidic amino acid decarboxylase 1)
- MTMR3 (myotubularin related protein 3)
- IL17RC (interleukin 17 receptor C)
- PXMP4 (peroxisomal membrane protein 4)
- ONECUT3 (one cut homeobox 3)
- NRP1 (neuropilin 1)
- NFASC (neurofascin)
- RIIAD1 (regulatory subunit of type II PKA R-subunit domain containing 1)
- IFNLR1 (interferon lambda receptor 1)
- WNT3A (Wnt family member 3A)
- CDH4 (cadherin 4)
- RMDN2 (regulator of microtubule dynamics 2)
- SNX27 (sorting nexin 27)
- CDC42SE1 (CDC42 small effector 1)
- FBLIM1 (filamin binding LIM protein 1)
- SLC35F3 (solute carrier family 35 member F3)
- PANX1 (pannexin 1)
- ARK2C (arkadia (RNF111) C-terminal like ring finger ubiquitin ligase 2C)
- ZNF423 (zinc finger protein 423)
- TLR10 (toll like receptor 10)
- ASCC2 (activating signal cointegrator 1 complex subunit 2)
- KCNG2 (potassium voltage-gated channel modifier subfamily G member 2)

Set: endometriosis
The growth of functional endometrial tissue in anatomic sites outside the uterine body. It most often occurs in the pelvic organs. (Experimental Factor Ontology, EFO_0001065)
Link: http://jjwanglab.org/gwasdb/gwasdb2/gwasdb2/go_trait/DOID:289
